# organelle membrane

Organism: Homo sapiens
Source: Harmonizome dataset GO Cellular Component Annotations 2015
Set type: cellular component

A membrane that is one of the two lipid bilayers of an organelle envelope or the outermost membrane of single membrane bound organelle. (Gene Ontology, GO_0031090)

Genes (2658):
MSMO1, UQCR10, GPR143, CERS6, SELENON, STIM2, TRAP1, MICOS10, UBE2J1, SLC9A7, ATP5ME, DLG4, GPRC5C, MDH2, ST3GAL1, CDS1, STT3A, GSG1, UCP3, GPER1, RHOU, TMEM167A, MT-CO1, NDUFA1, ECT2,
STARD3, SCNN1A, GHRHR, GABARAPL1, OXA1L, OMA1, SIDT2, MTX2, LCTL, CASQ2, ATP2A2, MGST2, TPR, LPGAT1, YKT6, SENP1, BOK, INSR, TM9SF2, CD163, ST6GALNAC4, SYN3, CBX3, SPINK5, GGA3,
MYO5B, TAB2, ARAP1, GOLGA4, COX6B1, SLC25A37, PXMP4, UBE2D3, MBOAT4, CDKAL1, NMNAT2, ELOVL2, SGK1, NOS1AP, ACSL1, HERPUD1, ARFGAP1, NOTCH2, XPO1, CNP, SNX27, GK, CERS4, GAD1, MIEF1,
ACAD11, B4GALT1, CSGALNACT1, ATP6AP1, ZDHHC8, ATP11B, ARHGAP21, MFSD2A, ECE1, LRP6, ANXA7, PDGFA, HSD11B1, EPHA4, CD14, GNB4, MBTPS2, SLC25A22, TPCN2, RYR1, MAOA, ANKRD27, MTDH, MPPE1, CHSY1,
TNKS, GNAI3, FA2H, ALG11, MED7, HLA-DRB4, SREBF1, CYBB, NAPG, CEP70, MRPL55, TSGA10, SLC28A3, RILP, AQP2, HYAL2, CKMT2, SLC11A1, ATAD3B, RALA, PRPF38A, GALNT14, SPTLC1, TLR4, AAAS,
GCNT4, ETFDH, RAB5B, SLC9A8, MRPS21, ALG3, SLC9B2, SLC25A34, HADHB, POMK, GJC1, ATXN3, DIPK1C, ST6GALNAC1, MRPL11, CAMKV, CKAP4, SLC25A32, SCAMP3, HIP1, LEMD3, SPPL2A, DSE, TAFAZZIN, RAB12,
POM121, SNX4, CHST8, SELP, NOS3, PDE6A, AZIN2, RAB3A, RTCB, PEX2, MAN1C1, CRLS1, JPH1, ZDHHC6, CLCN4, OCRL, GRIA3, SCGN, SLC35B3, GPR137B, HSD17B4, DRD1, HIGD1A, VPS26A, SYNPR,
SCARB1, REEP1, RSAD2, TMEM167B, SLC25A43, PEX19, B3GNT5, COG3, SLC35A5, KLHL12, GOLGA2, MTX3, VCP, DRD4, ATP13A4, GALNT15, CLIP3, PIGX, SPTLC3, CTDNEP1, CYP26C1, DDOST, HLA-DPA1, TXNDC11, ZNF224,
ATG16L1, NDFIP2, ANKS4B, ZDHHC21, ANPEP, BRIP1, ARMC10, PHF20, CYP4F3, PIGS, SEC23IP, HEPACAM2, RAB8B, ALG9, TIMMDC1, STXBP5, RASGRP1, AP1M1, MTCH1, B3GALT4, SPATA19, VKORC1L1, SPTSSB, PTGES2, RANBP2,
OSBPL6, CYP4A22, SEC22C, FMO4, ADRA1B, AGK, GBF1, MOXD1, RAB21, EDEM2, TBC1D4, OSBPL11, LRIT3, NUP35, ATXN3L, FKTN, ITGA2B, MT-CYB, CYP7A1, SNX3, SEC24C, ACSL6, LAPTM5, KLHL14, HLA-DQB2,
SCAMP5, MINDY3, SERINC5, COX7A2L, DHDDS, PEX5, POC1B-GALNT4, BLOC1S1, BBS9, FMO1, CYBA, MRPL2, SLC18A1, SLC16A13, SPNS1, SMO, ATAD1, GUCA1B, SLC27A2, ACBD3, PLD6, SERP2, ATG2A, STX17, SCYL2,
SEZ6L, MOGAT1, LDLRAD4, M6PR, ALG8, YWHAQ, COX16, SLC50A1, GGA2, TECPR1, TTC8, SPG11, UGT1A6, EXOG, CYP2C18, SLC24A5, HS3ST5, DNAJC2, MT-ND6, HSPD1, MTG2, RDH5, NUP153, NDUFA10, RNF185,
CYP4X1, PIP4P2, UFL1, CPT1B, RHOV, PDIA6, NDUFA8, STX12, MGAT4C, SRC, MAP4K2, MRPL41, TMX3, RDH10, TPTE2, SEC31A, TOM1L1, FKBP14, WTAP, SDHC, PLA2G4F, SEC11C, SLC6A4, TAB1, PIGG,
HSD17B1, PRPH, TMTC2, SEC62, NOSIP, IDH2, RAB3B, SYN2, SLC16A11, RAB11FIP4, MAN1B1, PIGA, GABARAPL2, ARFIP1, CASP4, LAMP2, ALG6, FUT9, TLR9, DAD1, SREBF2, NDUFB8, PLCD4, STAM, AKAP1,
SNX33, NUP210, NCAM1, CLGN, HBEGF, DDX19A, DDN, ATP6V1E1, IFT20, SIRT1, PIGY, SEC63, DEPDC5, TST, SLC25A41, SEC13, MIA3, SLC25A53, GGA1, LAMTOR1, NSG2, TMEM231, MAN1A2, SBF2, MARCHF11,
SMCP, HACE1, SFXN2, ATP5F1C, PCYOX1L, AWAT1, HACD1, CA4, CLN8, SLC25A4, TYRO3, SORT1, HSD17B3, GPD2, SDHD, WASHC2A, MTCH2, PREB, PLIN3, NDUFA3, PI4K2A, CUBN, VPS29, DHRS9, SGPP2,
RMC1, NOC4L, EVA1A, PI4KB, SORD, ATL1, INSIG2, MT-ND2, DBNL, CHMP4A, VPS39, NDUFB7, VPS25, SLC15A4, PIGL, AK9, CYP2D6, YWHAG, PIGO, IER3IP1, MAP1LC3B2, CYP24A1, CPS1, MBOAT1, EEA1,
RAB40AL, SLC66A1, ERMP1, ATP5MC2, GOLIM4, MTOR, MTG1, JPH3, CYP4F2, RPE65, COX14, ERAL1, RAB20, ASAP2, HS6ST1, NDUFB10, AKAP6, MAN1A1, TCTN3, SLC17A8, KCNH1, BCAP31, STARD3NL, MRPL23, FMO3,
SLC25A36, ATF2, KIF13A, SFXN1, GNAI1, DIO3, DPY19L4, MYRF, ACAT1, WAS, GALNT6, NCS1, RNF121, COX7B, WDR45, ZC3HC1, SLC36A4, CHST6, SPCS1, SLC25A47, PSKH1, CDC14B, JPH2, DHRS7C, CD1C,
UGT2B17, RAB36, RAP1GAP2, MMP24, FADS2, RAB31, ATP10B, LMF2, SPNS3, AP3M2, HS6ST2, SCRN1, CYB5R3, ATP6V1H, DNAJC11, SYBU, PLP2, PLA2G4E, HRAS, SLC38A9, PEX1, ATP6V0B, MFSD8, RETSAT, EBPL,
FKBP10, ATP6V1C2, PTDSS1, SYNGR2, ST3GAL4, COX5A, B3GNT3, ILDR2, TMEM192, COQ10A, CYP2C8, CBFA2T3, COPG1, PTGS2, PDCD10, SH3GLB1, SYT9, RYR3, DMXL2, TAP2, GALNT5, SLC25A42, GJA1, HK1, TMEM175,
RNF133, GRPEL2, COG8, SAR1B, MR1, EHD3, AP5B1, CLSTN2, HLA-DOB, GLCE, LRPPRC, FUT7, CTNS, IRAK1, AP3B1, GRAMD4, COX8C, SOD2, MX1, OSBP, ZDHHC16, PLN, MAVS, STEAP4, DYNAP,
HTRA2, AMBRA1, HRC, SPTSSA, YWHAZ, NDUFS4, UQCRH, SAMM50, CACNG8, ST6GAL2, SCD, LMNA, FZD5, SLC25A13, IL15RA, UST, ARL3, ATP10A, YWHAH, TMEM9, TMED9, TLR6, MCOLN1, PEX12, AP2S1,
B3GAT2, SSTR3, CEPT1, RAB43, B4GALT6, NAPEPLD, ACTR3, GBGT1, CLTA, EPS15, COX20, PMEL, MRPS10, SMPD3, AP5M1, MTX1, MRPS22, CAMK1G, PECR, NEU4, POR, NUP54, DDRGK1, NAGPA, MT-ATP8,
TMED2, ELAPOR1, SH3GL3, IRGM, ALG1, IFITM3, HHAT, STX8, NOMO2, NOX4, DENND4C, CD9, DCT, NCF4, NDST2, CHGA, ATP2C1, ACADVL, SQOR, ATP5MC1, SRD5A2, LRRC8D, SLC39A4, POLG, RXYLT1,
CYB561A3, ULK1, SLC27A5, RAB11A, SCD5, ACER2, BAD, B3GALT6, LETM2, DOLK, HLA-DMB, VPS11, G6PC3, DOC2A, DSEL, MRPL43, PTCD3, SYT8, PTGIS, ZZZ3, ATP5PO, REPIN1, PLEKHB2, MRPS7, CYP51A1,
ST8SIA3, CDIPT, COQ8B, TAP1, MRPL22, SEC61G, SVIP, NDUFB5, MITD1, IL17RD, RFT1, LRRC8C, CERS2, TBC1D5, ERAP2, MTFP1, PLAUR, OTOF, ANXA1, RMDN3, PDK4, CD207, LPCAT4, MRPS12, CMTM3,
EDEM3, G6PC1, MRPL16, FKBP2, FKBP6, MRPL17, DOLPP1, TMBIM1, GNB1, CASK, FLOT2, MFN2, SYNE3, MRPL20, ABCA8, CHMP2B, TMEM70, PITPNB, HSD3B7, ENTPD2, B4GALNT3, TNK2, DNM1L, NDUFAB1, TIMM23,
DNAJC1, IRF7, EBAG9, STOML2, MAPKAPK3, PGRMC1, ATP5MC3, SEC24A, YME1L1, CHMP5, TMEM97, GASK1B, SDHA, CPOX, UGT1A5, SDR16C5, CABP1, WIPI2, CHCHD1, FKRP, OSBPL9, MCU, SLC35A4, GALNT10, MRPS30,
NAV3, SLC44A1, TREX1, HTT, TPST1, STX5, STAB1, TIMM50, TAOK2, TRIP11, SLC25A25, CACNG2, SHANK3, MIOS, VPS41, SOAT1, MRPS9, NDUFV2, AEN, CAT, CLSTN1, IKBIP, SLC25A46, COQ10B, PROS1,
RFFL, SYT3, UBIAD1, GCH1, CREB3L1, ATP1B4, SNTB2, GBA1, ANKRD13C, TMC8, SNX25, ACBD5, SEC31B, TMEM201, CHCHD6, TIMM13, CLCN7, SLC25A12, KIF1B, COMMD1, VAC14, ELOVL7, ALG2, GAA, MTMR4,
INTS2, GBP2, PLA2G2A, ERG28, SLC35A2, MBOAT2, CNIH1, MYO6, MAP1LC3B, FKBP7, TM6SF1, CLCA1, MRPL34, NDUFA2, B3GNT2, SLC25A10, ATP2C2, GALNTL5, COX6A1, SENP2, RAB5C, PIGC, LAMP3, HACD3, SNN,
AP2B1, ST6GALNAC2, TMCC1, COLEC12, SEL1L, GRB2, MRPS18B, MOGS, HSD17B6, PPM1L, OPN1SW, RNF103, ALOX5, FKBP8, ALG12, QPCTL, ABO, PLCE1, ARL8B, FADS3, SLC25A28, SUCLG1, GCDH, ATP6V0A4, SIGMAR1,
ATP5MF, OCA2, SLC17A7, CALHM1, EMP2, NPC1L1, SYTL4, RAB27A, MRPL13, ATP5PF, SV2C, MPC1L, SFXN5, RAP2B, PKD1L1, CD74, CREB3L4, GRIA1, MGAT3, CORO1A, SUCO, CHST3, VPS45, CD8B, MTHFD2L,
ABCD3, NDUFS8, KPNB1, NDFIP1, VAT1, UQCC1, SLC35D2, NDUFAF6, COX7C, PDGFC, ARFGEF2, SEZ6L2, GPAT3, CAV1, ATP2A3, HS3ST3A1, GPR161, SNX13, AGPAT4, GPR37, MLANA, MGAT5, FLVCR1, UQCRB, LMAN1L,
CHST15, PIGW, GTPBP4, MRPS33, HMOX2, SFXN3, EPC1, GSTK1, ST3GAL3, TCIRG1, CUL3, SCAMP1, UGT1A10, MRPS27, EMD, ATG9A, TMEM74, TMF1, SLC25A14, HACD4, ATP6V1G1, TMEM59, SLC25A3, GOLGA1, JKAMP,
MPST, GOLGA7B, EHD4, RAB10, CYP4F12, TMPO, CD68, ASPNAT, SRI, CYP4V2, UBXN4, TAPBP, RNF139, DPY19L2, GLIPR2, UGT2B4, CYP2W1, CASQ1, REEP6, AP3S2, SLC44A2, TRDN, UQCRC2, ARL8A, DHFR2,
ARF3, MT-CO2, TK2, CYP3A7, SCO2, HLA-E, CYB5A, CYC1, GRK1, PMEPA1, SNCA, WDR11, CYP11B2, MBTPS1, VPS4A, CD63, CYP2A13, TIMM17B, GPAM, PYURF, PNPLA6, MTARC1, ARFIP2, LNPK, AURKAIP1,
TRPM8, TMEM115, GALNT16, AGPAT1, DUOXA1, CHPF2, NDRG1, SUMO1, GOLGA8A, GLMP, TLR1, SYNGR3, ENTPD6, NDUFV1, SLC35B1, SRD5A3, NOTCH4, CLVS1, CYP3A43, MRPL44, MGAT1, BRAP, MRPL51, CREB3L3, VAMP3,
SLC25A27, ATP6V0D1, VPS28, GET1, MRPL49, GUCA1A, MOAP1, ATP8B3, SLC25A23, MRPS26, NUP50, PEX6, CHST2, ATP6V1A, STARD13, SLC25A29, B3GALT2, CYP26B1, RDH13, TMEM67, PAQR3, NOSTRIN, SLC17A3, TEX101, CHST12,
BCL2L11, MARCHF1, SLC17A6, LMBRD1, REEP2, DNAJC14, SLC26A11, SPART, SLC16A3, DYSF, GPAT4, RAB1A, RBSN, LEMD2, TEKT3, AFG3L2, SYCN, ANXA6, MFF, SLC25A33, AP1G2, SEC22B, FBXO2, ALDH3A2, POFUT2,
TOMM34, SNX7, TSPO, DPAGT1, FIG4, PGAM5, DCSTAMP, STAT3, AIFM2, UGCG, MCL1, ARL6IP5, RRAGB, B3GNT8, PTGS1, TMEM208, CD1E, XXYLT1, GAL3ST4, COTL1, GCNT3, MRPL28, RAB35, CLTB, ERLIN2,
LPIN2, ENTPD7, DDX3X, ST20, LRRK2, MRPS24, SSR2, NSMF, KIAA0319, ERGIC3, CERT1, TRIQK, PLD3, AP2M1, MRPL19, MCHR1, HIP1R, FCGR1A, RAP1GAP, SH3KBP1, NDUFA5, SCAMP2, SLC30A3, TBC1D20, PXYLP1,
CSDE1, RHBDD2, YIPF5, IGF2R, PGAP3, COX8A, ST8SIA2, EXT2, GBP1, TMBIM4, DAO, FXYD3, LEPROT, IMMP1L, NCK2, NDUFA13, VPS37A, SLC49A4, GUCY2F, RHBDD1, C2CD5, UBE2J2, NNT, NUP205, MRPL32,
FNDC1, FITM2, ATL3, EPHX1, ABCB6, STX18, MFN1, DHRS4, TLR3, CHST11, C1GALT1C1, FGR, GNGT1, MRPL40, KGD4, CYCS, UNC50, TMEM126A, BBS2, CYP27A1, SLC25A44, SLC51A, NDUFA7, ULK2, MPDU1,
TECR, PDGFB, PHB2, SLC2A8, USE1, SMAD3, COG6, SLC29A2, CH25H, ART1, FUT8, PIGM, ATP6V0E2, CSPG5, ABCA2, TAS2R46, ABCD4, ABCC10, HMGCR, SEC24B, NCK1, PHLDA1, NDUFS1, DUOXA2, ANXA4,
SNF8, ATP8A1, CHSY3, OPTN, NUP58, RAB32, UQCRFS1, RHBDF2, ROM1, COPZ2, UGT1A9, FKBP11, PCYOX1, SLC37A4, IFT88, GNPAT, GALNT11, SLC25A21, GNPTG, PJA2, SNX24, PNPLA2, NUP98, ITGB3, NUP107,
SNX6, CNGA1, TESPA1, SNX9, SNX2, SYNE1, UGT2B11, CAV3, TMBIM6, RTN3, GHITM, NUP42, SEPTIN2, COXFA4, PGAP1, SLC17A5, B3GALNT2, TTC9B, ATP5F1D, P4HTM, ATP9A, SLC3A1, RAB2A, AIFM3, MRPL35,
HS3ST4, SCARA3, SYT7, PIP4P1, UGT2B10, COX10, SLC26A7, WDR44, SLC30A4, CAV2, SSR1, PIP4K2B, YIPF7, CYP2E1, DHRS1, CHMP4C, TSPO2, DGAT2L6, STEAP3, CYP2C19, SNX18, GIMAP1, RAB11FIP1, CHMP1B, SLC35F6,
PIGV, KCNJ4, NOTCH1, ENPEP, FCGR1BP, SLC11A2, GALNT18, GBA2, COL6A1, ERN1, NDUFB11, TSG101, NLRX1, MPV17L2, SURF4, KCNA2, RNF43, GAPDH, PEX14, ATP13A2, ST3GAL5, BBS7, MAN2A2, ST3GAL2, UGT1A3,
RND2, ABCD1, HLA-DRB1, APPBP2, MVB12A, CHST10, ZG16, CYP2R1, GOLT1B, ERLIN1, TYR, SHISA2, CYP4Z1, GXYLT1, STK11IP, CABS1, YIF1A, MRPL4, SPIRE1, CYB5B, SLC26A6, BIK, CLPX, B2M, CPE,
SLC22A17, SLC32A1, APH1A, SLC18A2, CREB3L2, NDUFB4, VTA1, RNF170, CHDH, ST8SIA1, RAB34, B3GNT4, RPN2, PEMT, GLG1, PPP1R15A, ORMDL2, DPP4, PLD4, TPCN1, PINK1, NME4, POMGNT1, MRAP2, CLEC16A,
DGAT1, LBR, SV2A, EFHD1, DIO1, B4GALT3, GNPNAT1, PIGK, PDE6B, FMN2, TICAM1, SHISA5, C2orf42, FPGS, TAB3, MRPL47, MRPL53, SLC48A1, CADPS, STK26, PI4KA, MRPS5, MMD2, RPS3, COPB1,
WASHC2C, GUCA1C, BCL2L10, FUT1, SEC61A2, UQCR11, VTI1A, TTC1, B3GNT9, VAMP4, LMNB2, EHD2, NIPSNAP1, RAB27B, MGAT2, RNF13, CYP4B1, ATP5PD, DOP1B, MIEF2, NCSTN, REEP3, RASSF9, NR4A1, VPS33A,
NDUFS5, MT-ND4L, CNGB1, RAB33B, TMEM14C, WASHC1, SHOX2, CLCN5, GALNT3, LCLAT1, P2RX4, NDRG4, PNPLA3, NDC1, CANT1, PGS1, EDNRA, ORMDL1, RAB40A, AP1S2, HLA-DRB5, PIGP, SLC33A1, SLC25A35, SOAT2,
LPCAT2, DNAJB9, ATP10D, PLEKHF1, CRAT, DST, PLD2, MT-CO3, SEC23B, MRPS35, TIMM22, CAMK2A, LMF1, FECH, LMNB1, SPPL2C, SMPD4, TXLNG, PLA1A, DNAJC13, CLIC4, RND3, MAP2K2, MYOC, ACAA2,
VPS37D, UBB, TYMS, BCAP29, SCARF1, SYNE2, VPS16, TMEM35A, EDEM1, EXTL3, CERS1, BCL2A1, BET1, RAB40C, YWHAE, PIEZO1, ACSL5, VKORC1, MRPL12, CYP26A1, FMO2, ACAP2, PEX11A, LETM1, CLN5,
TRIM72, CLIC1, DECR2, RCE1, TMEM18, BNIP3, DAGLA, RAB2B, MYL11, TIMM44, GNAT2, DPY19L1, KCNK2, VAMP1, VDAC3, GCC1, ERGIC1, ALG13, TIMM8A, UQCC2, ATF6, STX16, ZDHHC17, CEP131, RNF6,
VPS37B, AADAC, ABL1, FADS1, SMAGP, NCLN, ARHGAP32, MGST3, SHISA3, TMEM109, IRAG1, RUFY1, MTARC2, DNAJC19, WDR41, PMAIP1, DTNBP1, CISD2, SPPL3, ABCA12, SQLE, OSBPL3, SLC35D1, B4GALT2, RAB37,
DNAJC5, GCNT1, RAB17, EBP, KIF16B, SLC25A31, UGT1A7, TIMM10B, ATP11A, HPN, PLA2G4C, MARCHF5, SYT12, TOMM40L, TTC19, PDGFD, PDE6G, HGSNAT, ERO1A, HSD17B2, HLA-F, TEX10, MRPL15, SYT2, ADAM8,
SLC30A1, SYT11, LLGL1, CLN3, ATP6V0C, CLCN3, ARFGEF1, PHF8, NDUFS7, NDST3, ST6GAL1, LPIN1, EDA, EHD1, ERC1, MRPL21, TMEM38A, SLC30A6, LRP2, HACD2, IMMT, FGD2, MRPL37, CLN6, ABCC4,
ARL6, FZD6, LAMP5, ST8SIA4, RPS6KA2, CEMIP, ANKFY1, APOB, DDX19B, DMAC2L, KDSR, GRM6, PEX16, ATP5PB, RAB11FIP2, VAMP5, MT-ND3, NPAP1, H2BW1, NDUFB9, FAR2, RAB15, LGR5, VAMP2, CLVS2,
NUP85, PIGU, RINT1, AUP1, RAB14, RHEB, MSR1, RPH3AL, ATF6B, COG2, UCHL1, WIPI1, PRICKLE1, COX15, PMPCA, PICK1, SLC25A30, RAB7A, RAB40B, HSP90B1, NDUFB3, BID, DEGS1, MT-ND5, ATP7B,
NBAS, PIGQ, FKBPL, PRKCA, KMO, STIM1, MGAT4A, FUT5, CASP8, GCHFR, GAL3ST2, ABCG2, CYP4F8, LITAF, DISP3, MYO1B, CHMP4B, RAB39A, NDUFA6, MAP1LC3A, MMD, CYP39A1, SEC11A, SLC25A2, ACER1,
PDE6D, TIMM10, FMO5, SC5D, LMAN1, NLRP6, PNPLA7, BCL2L13, SLC25A24, MACO1, DMTN, PKMYT1, NDUFA12, APEH, VPS37C, CHP1, CDS2, C3orf52, RANGAP1, VAMP8, AGTRAP, SEC24D, B3GAT3, LY96, IFI27,
STING1, CLIP1, ATP5F1A, PRODH, OSTM1, UGT2B15, TFPT, TMED3, SLC35B2, CDC50A, PITPNM1, NDUFS2, TF, UQCRC1, DGAT2, RRP12, B4GALT4, CYP2J2, TMEM147, ATP13A1, SLN, MRPL54, NDUFAF4, CUZD1, GATM,
CD1A, RAB6B, COQ4, DIPK2A, ANKLE2, SYNGR4, UNC93B1, CAMK2D, MLXIP, SLC25A1, A4GNT, MRPL58, DPM1, MALL, IPO5, ST6GALNAC6, RAB7B, SLC36A1, CYP2A6, ZDHHC3, LGALS3, SLC39A7, SPACA3, HLA-DRA, ELOVL6,
CD300LG, POFUT4, CYP2B6, RAB6A, PIGN, PRODH2, KLHL41, RAB38, MICALL1, AKIRIN1, DNAJC15, PTPN5, IRAG2, UCP1, SYT10, MRPL30, GPLD1, PEX3, TAPBPL, STX1A, EGFR, ZDHHC9, CACNG4, VAPA, MYO18A,
MICU1, SCAI, DNM2, TMEM138, DHRS3, RPS6KB1, MYO7A, CYP1A1, RIC3, MRPS25, PCM1, NDUFB6, MEST, SAYSD1, RAC1, GK2, GOPC, VDAC2, SNX19, SRGN, MAP1LC3C, DBH, RDH11, DHCR24, FKBP1B,
LRRC59, GOSR2, IZUMO1, PTGFRN, SRPRA, NUP62, COG1, NOTCH3, KTN1, PLEKHF2, ACOX1, LETMD1, NRAS, CP, CYP2F1, ARL13B, CLSTN3, MRS2, TRAM1L1, AP1B1, B4GALT5, MRPS18C, ZFYVE26, PTPRN2, B4GALT7,
ABCB9, ECE2, SNX5, HLA-DPB1, PRAF2, SYT4, NDUFS6, FAHD1, DAGLB, SPTLC2, CD4, MANEAL, SLC39A8, TNKS2, RAF1, AK2, FKBP3, TMEM214, EPHA8, ASS1, VRK2, MRPL42, RNF152, MAPK8IP3, RYR2,
PRKG2, PCYT2, MAPK8IP1, FDFT1, B3GNT6, INPP5B, SEPHS1, TNRC18, ABCA4, SLC25A40, SFXN4, KDELR3, DAB2, AGPAT2, RHOB, SNX17, ROR2, CYP1B1, SUN1, GALNT9, MRPL9, ZFYVE28, SERINC1, ENTPD4, MRPS11,
AHNAK2, CYP3A4, BBS5, ACP3, HMGCLL1, FZR1, SLC5A6, MRPL14, G6PC2, RAE1, UCP2, PPP2R2B, CD320, APEX2, RABEPK, AGPAT5, PRKCI, ACSL4, SFN, SYT6, EDNRB, SLC35G1, AGPAT3, SLC30A8, AMFR,
TRAM1, RHO, KLK6, RAB3D, SLC29A3, CHST9, POMT2, SLA2, ARRB1, DHCR7, TMED1, BBS4, DPY19L3, MRPS31, PEX13, UGT2B7, RPH3A, AMN, FITM1, ANTXR2, RAB5A, GPRC5B, ACAP1, ITPR2, IKBKE,
CYP17A1, GOLT1A, SPCS3, TM6SF2, INSIG1, UBQLN4, APC2, TMEM129, COX11, RPTOR, CYP4F11, ICMT, TMEM79, MRPS23, MRPL33, NTRK2, MT-ND1, MARCHF4, ANXA2, SNX1, ACSL3, CANX, PDIA5, NPC1, SYP,
SPARC, MAN2A1, RPN1, PCYT1B, ST6GALNAC3, GOLPH3, GNAT1, CADPS2, FZD2, SV2B, SDHB, RNF144B, SLC25A39, USP17L2, UQCRQ, CPTP, MLEC, GNAQ, ROCK1, AQP6, NDUFA9, GGCX, SLC39A1, BRI3BP, SACM1L,
ELOVL1, PAK1, NAA60, RET, SLC36A3, PIGB, OSBPL5, ABCD2, ELOVL5, RAB11B, VASN, SYVN1, RAB26, ALDH18A1, WHAMM, VPS33B, SLC27A3, SPTBN5, POMGNT2, TMED10, SEC23A, ATP6V0A2, CHST7, CALY, EIF5AL1,
ATG5, SPRED2, SLC25A11, MOB4, CERS3, MPC1, FAM20B, SLC25A51, HLA-DRB3, COQ2, KIFC3, C1GALT1, ELOVL3, SNX22, DLG1, C19orf12, SNPH, GALNTL6, ACP2, INTS1, OGDH, MCM3AP, LMAN2, SLC30A5, FKBP1A,
PARL, DMPK, MRPL18, TMEM176B, SYT1, MRPL38, YWHAB, SLC36A2, SNX20, WNT5A, AHNAK, ATP6V1D, TBXAS1, SEC22A, PTDSS2, MRPS17, OSBPL1A, SLC7A14, JAGN1, DHODH, SLC15A3, SCOC, MAOB, PIGH, RAB11FIP5,
LPCAT3, TOR1B, SLC33A2, KCNQ1, HGS, FAM169A, TBK1, GPSM1, POFUT3, LAMTOR2, MFSD12, AGMO, AP2A2, MRPS16, ATP6V0A1, SNX8, TMED6, CHCHD3, COX6C, CLCN6, GPRC5A, OST4, WASL, ATCAY, SERP1,
ZNRF2, ARF6, CHPF, UGT2B28, ALAS2, TMEM17, OTC, MATR3, HIGD2A, CYP2U1, RRAGA, CHST1, ORMDL3, SCAP, SLC35H1, RAB11FIP3, RPS27A, GRIA2, SLC25A19, TLR7, IMPDH2, GOLGB1, DTX2, FAAH, MYOF,
PECAM1, SPIRE2, FUT4, ARV1, B3GALNT1, NUMA1, SYT5, STS, COG4, PANX1, ERBIN, ADRA1A, ZDHHC13, HHATL, CLTC, GCNT7, VMP1, TIMM9, OCIAD2, UQCC3, CYP8B1, TMEM63A, ERMARD, DRD2, NR3C2,
IRAK2, BCL2L2, CHST5, ST3GAL6, STX10, PARP16, LNPEP, OPA1, NTRK1, PKD1, COG5, CYP1A2, TAS2R4, SDCBP, FUT2, LRIG3, GPAA1, RDH14, PTGDS, GRK5, RNF24, COX4I1, SLC25A20, AP1G1, MRPL50,
HSD17B12, MRPL10, BAIAP2L2, MEAK7, FNDC3A, TRIM27, NDST1, UPK3A, UXS1, CHMP2A, TIMM17A, SEMA4C, COX5B, FZD4, USP30, UGT1A8, FKBP5, TRIM13, YBX1, GALNT1, ANTXR1, CHPT1, ATG9B, KAT8, GOLGA3,
MPHOSPH9, NUP93, MRPL1, HLA-G, ACADS, MARCO, INPP5E, RAB3C, TFPI, UGT1A1, SLC27A4, UBA52, CYP19A1, TMEM132A, ABCA5, HAAO, DEGS2, HK2, ATG12, PMPCB, SNX15, CYP7B1, ENPP1, SERPINA5, APOL2,
RNF5, TOR1AIP2, VPS53, MGAT4B, CREB3, GOLGA5, PDCD6, PML, PLSCR3, ATP6V0D2, PLOD3, USO1, LPIN3, PLA2G4A, TM9SF1, NDUFS3, PIGT, NSG1, CD1B, SLC25A45, GORASP2, POMP, HLA-DQA2, DTL, EIF5A2,
WFS1, TMEM130, GOT2, SLC45A2, CARD19, CFTR, LAMP1, SYNGR1, PLOD2, GORASP1, DGKH, TMEM106B, EXT1, ZDHHC2, ATL2, VPS4B, GAL3ST3, CALN1, TOMM22, PLD1, PGAP6, AP3M1, STEAP1, TH, GPAT2,
GAD2, HSPA8, MRPS34, ITPR1, WDR45B, PLOD1, KDELR2, XBP1, PXMP2, FAR1, RNF144A, MRPS14, REP15, STAB2, TAS2R43, AGPS, RAB23, TPST2, TCTN2, MRPS6, SEC16B, GJB1, CISD1, HS3ST3B1, HMGCS2,
SLC25A38, PSEN1, CDK4, JSRP1, CPT2, RB1CC1, RHBDF1, IRAK4, OSBPL8, EIF2AK3, MYO19, FURIN, ACER3, PAFAH1B1, SLC25A16, RDH16, AP1M2, COQ7, RAP2A, CD36, TTYH1, SHMT2, WDR3, PKD2, PLCB1,
GNA11, LST1, GUCY2C, VAPB, VDAC1, CYP21A2, HMGCL, DENND1A, RAB9B, LDLR, MARCHF3, LRAT, ERP44, MRAP, ASPH, ITM2C, MGST1, CNIH2, TMED5, XYLT1, ICA1, CHERP, ZW10, RNF175, SUN2,
DIPK1B, MARCHF8, HSD3B2, STX6, PPOX, TLR8, MPC2, PSEN2, MCCC1, ALG10, ABCA7, BACE1, TOR1AIP1, CYP2C9, RAB1B, MAP3K7, SELENOK, SLC25A18, AWAT2, TRAF6, UGT1A4, NDUFC2-KCTD14, MRPL39, GCNT2, GALNT8,
FUT3, WDFY3, GUF1, CERS5, HERC2, ST8SIA6, NRM, TLCD3B, VMA21, CAMK2G, ITPR3, MRPL46, ZNF354C, ERAP1, PHB1, XYLT2, HS2ST1, SVOP, GOSR1, ZFYVE16, DPM2, SEC16A, ATAD3A, DNAJB14, GALNT12,
MYD88, PTGES, MRPL48, MCFD2, VAMP7, B3GALT5, EXTL2, VPS35, WNT3A, ATG14, SGPL1, TMCO1, MDM2, MRPL52, CHST14, AP3S1, B3GAT1, SGMS1, CNGA4, KSR1, MRTO4, ECI1, APOOL, DAP3, SLC35C1,
PIGZ, AQP1, TMEM163, CUEDC2, B3GNT7, BCL2L1, SCFD1, PACSIN2, TIMM8B, ACADL, FUT6, CYP11B1, AP1S1, ERGIC2, SNAPIN, PHLPP2, TMEM106C, APPL1, SPACA1, STX7, MMP23B, NSF, NDUFC2, ALOX5AP, DMBT1,
SNX21, HMOX1, RAB13, NEU1, SYPL1, TMEM59L, ATG16L2, AP3B2, ALG5, TMEM38B, NUP133, ARFGAP2, RASGRF2, SUN5, VOPP1, GALNT17, NDST4, CEP170, CYP3A5, AIFM1, PROM1, PSAP, PUM2, DIPK1A, SLC35A1,
SLC35A3, SLC18A3, PEX5L, PGR, TMC6, NXNL1, FKBP4, COASY, TM7SF2, PCYT1A, GUCY2D, TSPAN1, TSPEAR, SPPL2B, MRPL24, EGF, ZFYVE9, TRAF2, GOLGA8B, MARCHF9, GALNT13, PGAP2, SLC25A17, MARCHF2, BSG,
GDAP2, PLPP7, AP5S1, AP1S3, FAM76B, NUP155, GALNT7, EIF5A, ATP5F1B, ABCB7, NECAB3, SLC9A9, SPNS2, HAX1, VTI1B, LSS, NRROS, SPG21, ACACB, TMEM165, HSD17B10, SLC25A48, EVC2, NDUFA11, EVC,
COP1, ABCB10, DERL2, TYRP1, DPM3, SLC25A15, B4GALNT4, GOLPH3L, CNEP1R1, NDUFV3, SCG3, HLA-DOA, ABCB8, ARFGAP3, RAB9A, ARF1, HPS6, NAT8B, RCC1, B3GALT1, SNX16, PKD2L1, FUNDC1, MRPS18A, DRAM2,
EXOC3, ANO5, BCL2, PTCH1, BAK1, NFE2L1, MOGAT2, SLC6A17, MMGT1, ITM2B, BLZF1, SLC12A4, INA, STAM2, MT-ATP6, ROMO1, ABCC6, GRB14, MRPL36, NAPA, FLOT1, SELENOI, SPG7, ATP2A1, CAMK2B,
HPSE, CYP46A1, ATP6V1B2, ST6GALNAC5, LRP1, HSD17B7, NDUFC1, CD164, ABCG1, ARL1, HLA-DQB1, SGPP1, GALNT2, LDHD, ANXA3, UBC, PEX11B, PACSIN1, LMAN2L, HADHA, GNB2, ASPSCR1, SCO1, HHIP, TRIM23,
MOGAT3, STEAP2, CLU, RAP2C, CHST13, PARM1, EPHB1, ATP6V0E1, DRAM1, BMF, LTC4S, BDH1, GAL3ST1, PRICKLE2, PIGF, RHBG, CYP2S1, SRPRB, SMIM14, UMOD, N4BP3, CYP2A7, PROM2, CYP4F22, VPS52,
CSGALNACT2, C6orf89, RBM15, SRD5A1, AP3D1, CNGA3, HCCS, SH3GL2, SLC25A6, QSOX2, RECQL5, PIKFYVE, ZMPSTE24, MSTO1, APPL2, LGR6, EXTL1, NUS1, ATP5MG, NDUFB2, MYORG, KASH5, SLC9A1, CPT1A, CYP4A11,
CACNG3, SLC35B4, NDUFAF3, SPHK2, PNPLA8, NSDHL, PCSK4, LARGE2, ABCA3, CDC42, ALG14, ATG2B, SLC30A2, TOR1A, AP2A1, RAB22A, TMED4, B3GLCT, ATP11C, ERO1B, SLC9A6, MRPL27, SIX2, MT-ND4, ST8SIA5,
FNDC5, CPT1C, SLC25A5, CYP27B1, CCND2, SCARB2, MRPL3, MRC1, GABARAP, MGLL, GRIA4, SLC2A4, PSENEN, ATP6V1C1, NDUFB1, SPATA18, PLA2G4D, TMEM174, MANEA, RAB8A, DKK1, AHCTF1, L2HGDH, USP19, TMEM126B,
HADH, THEM4, BNIP3L, MBOAT7, VPS18, MGAT5B, WLS, MVB12B, BBS1, REEP4, TMX1, HS3ST2, SHANK2, HRG, KREMEN2, SMAD1, CNGA2, UBA1, HSPA5, KDELR1, SH3GL1, MRPS28, NAPB, SYNDIG1, GNPTAB,
PC, MPV17, BAX, MRPS15, HSD3B1, PORCN, B3GNT1, MPV17L, JPH4, CHMP6, TNFRSF1A, SPCS2, ZNRF1, DHRS7B, CYS1, MTMR2, TMPRSS3, EI24, SLC25A26, COG7, GIMAP5, CD1D, CABP7, ZFYVE27, TUSC3,
SLC25A52, AMPH, POMT1, ERBB2, NAT8, FKBP9, GIPC1, LPCAT1

Link: http://amigo.geneontology.org/amigo/term/GO:0031090
